Organism: Homo sapiens
Source: Human Phenotype Ontology gene annotations

Genes with this phenotype in their diseases (1):
- PIK3CA (phosphatidylinositol-4,5-bisphosphate 3-kinase catalytic subunit alpha): CLAPO Syndrome (OMIM:613089, 13/13); CLAPO syndrome (ORPHA:168984, obligate)

Phenotype: Capillary malformation of the lip
A vascular malformation located in the lip that is characterized by ectatic papillary dermal capillaries and postcapillary venules in the upper reticular dermis.
Identifier: HP:0031487
Parent terms: is a Vascular malformation of the lip
